Organism: Homo sapiens
Source: miEAA, GO Annotations indirect mature

microRNAs (10):
- hsa-miR-1260b
- hsa-miR-1972
- hsa-miR-378a-5p
- hsa-miR-4650-5p
- hsa-miR-4743-5p
- hsa-miR-484
- hsa-miR-5587-5p
- hsa-miR-6801-5p
- hsa-miR-92a-3p
- hsa-miR-98-5p

microRNA set: oxidative RNA demethylation (GO:0035513)
